Organism: Homo sapiens
Source: Enrichr library lncHUB lncRNA Co-Expression
Set type: genes whose expression correlates most with the named gene across public RNA-seq samples
Resource: https://amp.pharm.mssm.edu/lnchub/

Genes (100):
ADAM20 AGO3 AKAP19 ALMS1 ANKAR ANKRD36 ANKRD36B ANKRD61 ARID1B ARID2 ATAD2B ATXN3 BAZ2B BIRC6 BRWD1 C6orf163 CCDC30 CCDC7 CD160 CFAP47 CFAP54 CLHC1 CPLANE1 DNAH14 DNAH6
DNAH7 EBLN2 FAM227A GCNT7 GDAP2 INO80D IRAK1BP1 KIAA0825 KIF27 KMT2C MAK MBD5 MGA NKTR NOTCH2NLA OCLM OR13D1 OR13G1 OR14A2 OR1L6 PBOV1 PHC3 PHIP PIAS2 POU2F1
POU5F2 RC3H1 RFX3 RPAP2 SHPRH SLC60A2 SMG1 SPATA12 SPATA31G1 SPDYE1 SPDYE16 SPDYE5 SPDYE9 SPRY3 TAS2R13 TAS2R19 TAS2R20 TAS2R3 TAS2R30 TAS2R31 TAS2R4 TAS2R43 TAS2R46 TAS2R50 TEX50
TNRC6B TSGA10 TYW5 UBN2 ULK4 USP34 USP45 VPS13B VPS13C WDPCP ZBTB37 ZNF124 ZNF141 ZNF451 ZNF460 ZNF493 ZNF506 ZNF518A ZNF519 ZNF678 ZNF782 ZNF81 ZNF814 ZNF852 ZNF91

Set: SRGAP3-AS3
